Mild Cognitive Disorder
Homo sapiens, Harmonizome dataset DisGeNET Gene-Disease Associations

Link: https://www.disgenet.org/browser/0/1/0/C1270972
Set type: disease
Association: gene-disease associations curated from genetic association studies
Measurement: genetic association by data aggregation from genome-wide association and other genetic association studies

Genes (401):
CCHCR1, CHRNA4, NGFR, BLVRA, PNN, KDM2B, CP, CACNA1C, RPL29, BACE2, PLK2, PON1, PAM, APOC1, H4C5, LRP8, SOSTDC1, RENBP, ARHGEF7, MOK, STX1A, APOC2, GABRB2, FHL5, ESR2,
VGF, CX3CL1, HDAC3, SCD, PER1, GAP43, MFGE8, TAFA2, PSEN2, PSEN1, FERMT2, RAPSN, PLXNA2, CYP2B6, NFATC4, LRIT1, MIF, MS4A6A, ST13, ACE, OPRK1, PHLDA2, BDNF, IGFBP3, CASP2,
RYR3, IL18BP, AGRP, NME8, AKR1C4, ADAM10, IL6, SHBG, UBR5, HMGCR, ST6GAL1, H4C4, VDAC1, SNCA, SMARCA1, GUSB, IFNL3, LRBA, OPRM1, COMT, TP53, PDE4A, FLAD1, GHRH, CXCL9,
PDZD2, SCN8A, H4C1, DSC3, SIT1, SYNPO, NPS, MCF2L, CASP3, SNAP25, AGPS, CSF1R, IL1RAP, ABCA1, TCIRG1, ALB, H4C6, SETD2, UBE2B, ESR1, PIK3CA, DCHS2, HP, CDK5RAP2, RAB7A,
CD36, IFNA1, CEBPZ, CCK, TARDBP, AR, NTF4, TTR, CST3, NFE2L2, SGCA, S100B, CHI3L1, IL21, NEFL, APLP1, PPP1R9B, VCAM1, MELTF, ABI3, EFNA5, H4C8, PTPN4, PRND, CHAT,
NDUFS3, BIN1, DNMT3L, GFAP, MAPT, ADM, KLC1, SMC1A, KIF6, IL2, TGFB2, ENO2, MMEL1, DRD2, IL18, HDAC1, GSAP, GHR, SRR, UBE2I, SORL1, APP, GSK3B, KL, PIK3CD,
H4C2, FABP6, PIK3CB, IL4, SYP, SPC25, OGG1, REG3A, GABPA, LGR5, HDAC4, VEGFA, BACE1, SYNM, H4C11, SIRT1, DBH, NBEAL2, CAMK2A, RMC1, BCHE, ANXA5, DHDDS, ACVRL1, LAMA2,
DKK1, PLA1A, CBLIF, ACY1, CTSB, PRNP, ASL, SRPX, LOC102724560, UBQLN1, NOS3, TRPC6, ACTBL2, RAB27A, LAMC2, NECTIN2, MEMO1, CFL2, IL1A, RGCC, KLK3, GDF15, H4C9, FANCB, H4C14,
IGFALS, ATG5, CA2, PAEP, PLA2G7, FASTK, DNMT3B, GBA1, NPTX2, DNMT3A, ACTG1, COL11A2, PRSS3, RAP1GDS1, MCIDAS, ADIPOQ, CR1, IL1B, BCL2, PILRA, SELENBP1, AGER, H4C3, F3, SYNJ2,
PIK3CG, CRP, EPHA1, TYK2, IGFBP2, CLU, IL1RN, CTRL, GCG, NFATC2, SLC16A4, JAG1, MAP3K10, PICALM, DDR1, DMD, TSPO, RAB5A, APOE, TNFRSF1A, EIF2AK2, SLC6A3, ADRA2B, CASP1, BRAP,
RELN, REST, L1CAM, SERPINE1, LRP1, CSF2, CMKLR2, TREM1, VDR, IGF1, THY1, LPA, HFE, MUSK, ARTN, IL10, CD40, SERPINA3, SOD2, PALM2AKAP2, CXCL8, ABCA7, EBPL, WDHD1, TOMM40,
MSRB2, SHCBP1, RGS2, ALOX5, PARP1, MTHFR, LYPD4, TPM1, NANP, TCAP, NRGN, SOD1, HHIP, PPL, IAPP, PIN1, RAB7B, APOA1, PPY, CYP46A1, IMPA1, IFNA13, DLST, LEPR, CCL2,
FOXO3, H4C12, NDUFS7, SMUG1, EDAR, INPP5B, MFN2, COG5, SYNJ1, MPST, C9orf72, ALOX15, VIP, MPG, ACTG2, NTF3, ELK3, H4C16, WWC1, ZNF804B, SLC16A3, H4C13, SLC25A20, EZR, ADNP,
GPT, PLD3, C3, LRP5, SELE, CHRNA7, CLEC1B, LGALS9, DOCK3, HIF1A, NFKB1, APOC3, REM1, NRXN3, CREB3L1, CD33, LEP, SYNE1, REN, FPR2, MSTO1, LCN2, KRT14, HCRT, SUCLA2,
SMIM20, PKIB, GAL, KLK8, CLOCK, CNR1, GRN, ADORA2A, BNIP3, POTEM, MME, HTR2A, GDNF, NTSR1, NPTXR, ACOT7, WASF1, HMOX2, LRP2, TNF, SLC30A1, CAT, APTX, INTS11, NPTX1,
ADAMTS2, CBS, HDAC2, VSNL1, ASCC1, GLP1R, LRRK2, WASF2, SERPINF2, SLC6A4, TREM2, PAFAH1B1, AIMP1, BCAN, HMOX1, ACHE, MMUT, H4C15, KAT5, RUNX1T1, RYR2, NGF, DPP4, SELP, TSHZ1,
LMF2
